IRES-dependent translational initiation of linear mRNA
Saccharomyces cerevisiae S288C, Gene Ontology annotations

The process where translation initiation recruits the 40S ribosomal subunits via an internal ribosome entry segment (IRES) before an AUG codon is encountered in an appropriate sequence context to initiate linear mRNA translation.

Identifier: GO:0002192
Parent terms: is a cap-independent translational initiation of linear mRNA
Aspect: biological process
Evidence codes: IMP mutant phenotype

Genes annotated directly (2):
- UGA4 (Uga4p): acts upstream of or within, IMP PMID:41801246
- YBR062C (uncharacterized protein): acts upstream of or within, IMP PMID:41801246
